Organism: Candida parapsilosis CDC317
Source: Gene Ontology annotations
Aspect: cellular component
Evidence codes: IEA electronic annotation

Genes annotated directly (2):
- GLC7 (type 1 serine/threonine-protein phosphatase catalytic subunit): located in, IEA
- CPAR2_206890 (uncharacterized protein): located in, IEA

GO term: cell cortex of non-growing cell tip
The region directly beneath the plasma membrane at the cell tip at which no growth takes place.
Identifier: GO:0140472
Parent terms: is a cell cortex of cell tip; part of non-growing cell tip
